Cell type: Artery and vein, Multiple tissues
Species: Mus musculus
Database: singleCellBase
Papers: Generation of a p16 Reporter Mouse and Its Use to Characterize and Target p16 high Cells In Vivo
Tissue: Multiple tissues

Markers, PMID 32949498 (9):
- Ly6c1 (lymphocyte antigen 6 family member C1)
- Lrp2 (low density lipoprotein receptor-related protein 2)
- Aqp1 (aquaporin 1)
- Cdh5 (cadherin 5)
- Emcn (endomucin)
- lfitm3
- Kdr (kinase insert domain protein receptor)
- Spp2 (secreted phosphoprotein 2)
- H2-D1 (histocompatibility 2, D region locus 1)
